# hsa-miR-664b-3p

Organism: Homo sapiens
Source: ENCORI (starBase), predicted sites supported by Argonaute CLIP-seq

Targets (1395):
SLC22A23, ARID5B, TRUB1, REEP3, KHDC4, CHD6, ZDHHC21, JMJD1C, USP25, RND3, SCN3B, ARHGAP12, KCTD9, YBX1, UBE2D3, MBIP, TCF12, CIBAR1, SKP2, USP46, ABCC3, ARL1, HIPK1, SLK, C9orf40,
TDP2, AK3, BCLAF3, BRIP1, VKORC1L1, CELF4, MORC3, SGTB, FUBP1, PRKAR1A, PDGFRA, FBXO33, CTNNA1, SLC39A6, ELF2, NIP7, DKK1, SPIN1, DOCK4, ARHGEF3, UFL1, DCK, BIN1, PIK3R1, LRATD2,
KLF4, NECTIN3, VTA1, F11R, RSRP1, CDC50B, MRFAP1, ACOX1, PDS5A, PIAS2, SSH2, PHIP, SSR3, NUP43, PKP4, ARSB, PPP1CB, RNF213, VEGFC, TIMCC, HSDL2, GOPC, BORCS7, PHACTR4, MMRN1,
ZBTB4, ZDHHC20, ADGRB3, KIF5C, SIRT1, TCEANC2, SOS1, EEIG2, HOXA13, CEP120, CLDN12, AKAP11, RB1CC1, TMEM47, TAOK1, WWC2, OSBPL11, ZNF280B, HIP1, EFEMP1, ANKIB1, AIG1, SH3GL3, SQLE, VEZT,
CLTC, CNOT6, SLC6A14, KLF9, CCSER2, CCDC14, BLOC1S6, DDX5, PRDM4, MAP3K21, TBC1D4, CYSTM1, RIMKLB, CORO1C, GNAS, GUF1, FHIP1B, CNOT8, GABPB1, SELENOF, RRP15, MED13, CEP97, NEFL, CAMSAP2,
PHC2, TSHZ1, OTUD6B, SYPL1, LZTFL1, OSBPL8, COG3, NDUFA1, OSTM1, MED13L, TNRC6A, SERBP1, TMEM170B, UBL3, SUZ12, PSMD12, CDK12, EEF1A1, PCF11, ARRDC3, EDNRB, RHOT1, ASAP1, TGFBR1, IL6R,
GAB1, ZYG11B, ZNF451, JADE1, KHNYN, TRAK2, CRIPT, TDG, DICER1, LPGAT1, SKIDA1, COPG1, RPS6KB1, SPAG1, PBRM1, COL8A1, MYT1L, KIF2A, NT5E, CHIC1, DNAJC21, C1D, CTTNBP2NL, TIMP3, RRAGD,
ARAP2, ZNF518B, ITGAV, KPNA3, LPL, PGM3, DENND1B, ZFHX4, CNNM2, TGOLN2, DENND4A, GUCY1A2, LACC1, FBXL3, TM4SF1, FANCF, PCYOX1, HTR2A, AP2B1, LEMD3, LCOR, ZCCHC14, UBE2G1, COMMD8, OGA,
MOB1B, AFF3, DYNC1LI2, SMAD7, DDX47, HABP4, REST, KMT2C, SNX30, SLC6A15, ANKRD50, STC1, KANK2, ZC3H11A, DIP2B, TWF1, FAM171B, RAD23B, OAZ2, SMC2, CYRIB, SEPHS2, NRP1, TSLIG3B, YES1,
RAB39B, RNF214, PHF3, SLC60A2, DTNA, LBR, KBTBD3, FER, GLO1, ARHGAP18, EFCAB14, PTCD3, GALNT7, PHB1, AGFG1, TM4SF18, RNPC3, NADK2, NSD3, POLQ, PIK3R3, SATB1, ATP6V1H, NDUFS1, TNFRSF11B,
CPD, DMD, INTS6, TFAM, MTX3, LRRTM2, GRPEL2, HMBOX1, TMEFF1, ZNF33B, PTPN4, SLTM, LIPA, ECPAS, USP37, PI15, FAM135A, NFIA, FBXO30, MAGI3, ACVR2A, ODR4, UPF2, ZFHX3, RAB3C,
DNAJA1, ZMYM2, SELENOT, ACTN2, CEP95, FIGN, LDLRAD4, UBE2N, CYLD, COPA, KMT5B, BHLHE40, RPRD1B, ANKRD27, FMN2, ZNF326, CPEB3, EPM2AIP1, N4BP2, UBE2M, PIK3CB, BIRC6, POLI, SLC38A1, NSD2,
COPS2, PPIP5K2, LMAN1, AMER2, ZNF780B, PSEN1, DSTYK, SORBS2, ITPRID2, GLDN, PPP1R9A, LSM11, RANBP2, RAB3B, TFDP2, PSD3, STRBP, ATP2B1, MME, GLIS3, LUC7L2, AK4, GRHL1, DDX3X, CDK17,
TSPAN18, EIF4B, NEMF, PATJ, COL1A2, AMD1, ZNF367, VCAN, C11orf87, DAZAP2, ATE1, RAB11A, ARK2N, EIF2AK2, KCNJ10, TUSC3, FSD1L, VMA21, ATP6V1B2, PPP2R5E, PLAG1, ACSL6, ATP13A3, XIAP, RAB8B,
PPP4R2, ATAD1, PTEN, SREK1, HINT3, TRIM5, PAPSS2, MIMS1, FZD3, ALG9, KIF5B, ZBTB33, NPNT, GATAD1, STON1, DGKE, SYT1, PURA, INSIG1, GEMIN2, DMXL2, MAP3K3, NR4A2, ADGRL4, CERS6,
FAM120C, USP28, GALNT4, EML1, AKAP12, QKI, PEX26, FNIP2, IRS2, VPS13A, USP13, NUFIP2, CD164, REEP5, IL1R1, FOXK1, ADO, NFIC, RFC1, APOLD1, PREX2, SV2B, PTPRD, CARNMT1, KATNAL1,
ATP2A2, ZFAND5, ODF2L, SEPTIN7, PHF20L1, VPS13C, DNM3, ZNF660, CTDSPL2, GNPNAT1, IRF2BP2, B4GALT6, UIMC1, PRLR, BCAR3, SLC4A4, OXR1, GRSF1, FBXO21, AMIGO2, YY1, ACAP2, HIPK3, EPHA4, SLC30A5,
ZFYVE26, MIS18A, MCFD2, TRIM59, NRAS, SPRYD7, ABL2, PANK3, LRPPRC, CHURC1-FNTB, MTR, PTGS2, SKAP2, POGZ, RBM7, NCOA3, ZFR, CENPE, DUSP5, AGPS, ZBTB10, ANKFY1, LONRF1, PDIK1L, FGD4,
CEP43, FKTN, HPCAL4, STRN3, CBX5, RNF138, FH, NNT, MET, EDRF1, FAM220A, WNT5A, YTHDC2, IL1A, TFRC, PWWP2A, POC1B-GALNT4, ZFP36L1, FBXW7, SMIM13, EIF2AK3, SECISBP2L, CLCN5, PPIG, MAPKAP1,
CACUL1, C1orf21, MAP4K5, TIA1, LRRC8B, RBM26, SNTB2, ABCE1, KRAS, SEMA6D, GORASP2, PNPLA8, PITPNB, FCHO2, NCAM2, HS2ST1, CACNA2D1, ITSN1, TMEM178B, LNPK, KIF21A, CADM2, GNAI1, CLCN4, SPAG9,
RAB12, LYST, PLAC8, PFDN4, DLG1, PTGES3, ELK4, SUB1, NOTCH2, PLSCR1, MICU3, GCLC, ZNF227, GRB10, KCTD16, PSAT1, NIPAL3, QSER1, ATP8B1, ASXL2, RAD18, SYNRG, SETD7, CD2AP, ATL3,
MMS22L, NEMP2, EIF5, CFAP20, SOBP, FANCM, RECK, GABRG2, TASOR, CCSAP, FBXO3, RBMS1, SFXN1, TBK1, HHIP, AC093884.1, MIER1, ANO6, ITPR1, KCNC2, ZNF264, NEDD4, CBFA2T2, RMND5A, HIPK2,
INHBA, CREB3L2, SLC6A1, HMGB1, DIPK2A, SOX6, PRELID3B, DNAJC19, PRKCB, ST3GAL5, MATR3, CGGBP1, ID4, RBM48, ZNF292, DCTN4, NHS, SBNO1, NR5A2, ZDBF2, RDH11, UBXN2B, GABRB3, AC005154.5, MAP3K7,
LDB3, TBC1D30, CLDN11, TMEM135, AFAP1, NDFIP1, RPRD2, FRYL, SMARCA5, FOXO3, HMGCS1, DCUN1D4, NIPBL, SPOP, SGCB, VPS41, HNRNPA3, TOR1AIP2, PALM2AKAP2, SLC1A2, ADD3, KLF5, SLAMF7, SMAD5, UQCR11,
B4GALT4, SLC25A24, KIAA1958, RBM12, NUDT12, MED17, ZNF592, ZBED4, MSANTD3-TMEFF1, DYRK2, AFF4, MED8, CYBB, SPC24, VPS35, RAB22A, BACH2, EIF5A2, HLTF, CPLANE1, PPM1L, ZNF566, MAP9, POLR1F, TGFBR3,
GNAI3, SLC6A11, FRMD4B, BICD1, GLYR1, NUP50, GGCT, RIMOC1, SLC7A1, GTPBP10, ERMN, IPO9, ARF4, CD109, IRF8, EGFR, IPO7, SORBS1, GPM6B, FOSL2, SEC11A, MARCHF7, PDE12, FAM204A, NTRK3,
GPBP1, ZNF620, PDS5B, PRTG, RPL37, GOLGB1, MIER3, CALM2, CHMP2B, C21orf91, KIF18B, CAPZA1, TPR, SLC7A11, SP3, KCTD21, GPR137C, TSNAX, AHCYL1, LMBRD2, UBE2G2, DCP2, ATP11C, PCGF5, ARHGAP11A,
PDE8A, HACE1, DCAF10, MBP, CREBZF, MSRB1, H2BC5, CYBRD1, PANK1, XPO4, TRIM37, FAT1, GLRB, VPS36, PPP3CC, ENTPD7, PGR, WASHC5, CIP2A, NRIP1, ENTPD4, TMEM38B, IL6ST, AP001273.2, TRAPPC6B,
ZNF362, IFNAR1, APOOL, ZNF107, DENND5B, ACSL4, IPMK, EML4, CALCRL, CCDC25, CDC42BPA, RC3H2, HEG1, MTPAP, ITCH, A2M, ERICH3, ITGA8, CHD4, PJA2, NMI, AHNAK, TMEM50A, ORMDL1, ZRANB2,
C1GALT1C1, KIAA0040, MAP3K2, CALM1, TMSB4X, EEA1, MSH6, LACTB2, PIP4K2A, LPCAT2, DAB2, GDI2, MGAT4A, SMAD4, TET3, RABGAP1L, ETNK1, COL5A2, TMTC3, NBN, SVIP, SKIL, YPEL5, ERO1A, TAX1BP1,
GPCPD1, UBE4A, SPAST, ICE1, WAPL, KDM7A, RAB18, ATP8A1, BBC3, STK17B, SLC2A13, MRPS28, LAYN, MAST4, ARFGEF1, SNAP25, CPSF6, LARP4, PAQR3, GABRB2, TTLL7, ANO5, ELL2, RCAN2, FN1,
FRS2, NALCN, SRP9, LPCAT1, KLHL8, ATRX, CNIH1, WASHC4, CXCL3, ELOVL4, LIN28B, PPIL1, BTBD10, USP22, APC, ARMCX1, PRPS1, KPNA4, DOK6, ARL5B, WWTR1, AHDC1, STK26, AC091551.1, ZNF571,
RUNX1, KLHDC10, NIN, IREB2, NHSL1, RSRC1, MAP2K6, TCP1, ARL6IP5, TLE1, ANK3, CPM, CLOCK, RIF1, FAM120A, AC006064.6, SOX5, ERLIN2, MBTD1, ACAT1, LRATD1, CSNK1G3, RALBP1, FGL2, CLIP1,
TTC21B, RSF1, NR2F2, RAB23, MYSM1, NRG3, EFNB2, SRGAP1, LIN9, NAMPT, ATPAF1, MCCC2, LIMS1, DKK3, CAPN7, NEK7, CENPF, CAMTA1, ZNF704, UBN2, PROX1, DYRK1A, TAF4, PA2G4, RBAK,
STAM, MMGT1, GABRA4, RTN4, ZBED6, FYCO1, KITLG, PRPF39, RAB5A, MAN1A2, UBTD2, CCT4, ANKRA2, MMP16, VAMP4, DUS4L-BCAP29, TLCD4, IDI1, MYO6, GFM1, PNISR, PHF6, SH3BGRL, MBLAC2, PPP1CC,
LNPEP, PDE4D, UBXN7, RHOQ, FAM169A, ARL5A, SLC38A2, ERG, ADIPOR2, ARFIP1, ECT2, ATXN7, WDR41, ARL13B, PGM2L1, APLN, ZNF207, APPBP2, OGT, PPP4R3B, GXYLT1, MOB4, MAN1A1, EMSY, SPRED1,
FAM171A1, PRPSAP2, NR4A3, C6orf62, ARHGAP35, MBNL3, DRAM1, YWHAZ, BTLA, TCF4, CCDC68, AIDA, LIMA1, SLC16A6, JAG1, PARP4, PRKACB, ELOVL6, PPARGC1B, CPSF2, MYB, ICE2, TMED5, ROCK2, GATAD2B,
DSC3, CDK6, MED23, CACNB4, CLASP2, LLPH, NFIB, CAV2, ZNF507, BCLAF1, MAP1B, SRSF11, DNAJB14, FBN2, PPP2R2A, SHMT2, GLS, IGF2BP1, CCDC186, ETV1, DST, UBE3A, ARFGEF2, ZC3HAV1, ATM,
HMGXB4, AFF1, AP4E1, U2SURP, ZFYVE16, INHBB, KLHL9, NDFIP2, PAPOLG, TRIM44, JAK2, TMEM167A, PGAP1, RICTOR, YWHAG, CHML, MIB1, ERO1B, SLC1A3, SLC36A4, GRM5, CXCL8, STIM2, G3BP2, NUDT21,
NTM, LGALS8, RANBP9, CSDE1, RAPGEF6, ROCK1, PHLDB2, OPALIN, WDFY1, TLK1, RNF217, CREB1, AC008695.1, PIK3C2B, ARPC5, MECOM, SREK1IP1, CCDC88A, WDR7, ANP32E, FAT3, MTDH, DCBLD1, PRKAA1, RDH10,
ANTXR2, PRP4K, NFATC3, TBR1, RNF152, C6orf120, SLC5A3, LMO4, ARHGAP5, USP7, PRKAA2, PCMTD1, EIF3J, MACC1, CPEB4, KCTD8, TMX4, SLC12A2, PURB, ZFP30, BNC2, SON, TNPO1, ZNF506, IKZF5,
PLN, KCTD12, MDM2, CSNK1A1, RHOBTB1, CCDC71L, ZFX, RPS6KA3, TMED4, SATB2, PARD6B, SEH1L, RBM12B, PRRC2C, NAV1, PICALM, ABAT, EIF2S3B, TIMM8A, GABPA, MDFIC, BCAT1, C2CD5, ZNF84, POU3F2,
RBFOX1, TTC3, ZC3H6, YOD1, TBL1XR1, SEC11C, ADAM10, HUWE1, CUX1, FZD4, GSPT1, FAM20B, RNF111, CENPC, C1GALT1, GSKIP, IRS1, NCEH1, ADAMTS9, RNF38, ARHGAP21, MECP2, SUCO, MAML2, RBM39,
MTTP, SLC4A7, PEAK1, PRKAR2B, PLEKHA3, LRRC1, TRIP11, PPP1R15B, XIRP2, MBD2, ARIH1, TMEM64, PRKAB2, RUNX1T1, ATP2C1, GLRA3, TMEM245, SNRPB2, CHURC1, ACBD5, LRRC58, RBPJ, CCNJ, TMF1, STEEP1,
DENND4C, NCAPD2, SRSF10, MKX, LCP1, MYO5A, RIOK3, LRP6, AGO1, PDP1, GSTCD, TCF7L2, ZNF652, MOSPD2, ZMYM4, ARMCX3, UBE2W, USP9X, E2F3, LGSN, KDM3A, PLCB1, MPHOSPH9, NECAB1, ZBTB34,
DHX36, NFAT5, GDA, PARP14, MTAP, AC004223.3, INO80D, NEU3, AASDHPPT, SNX13, SSX2IP, CEP170, SMURF2, TBC1D9, ZMPSTE24, JADE3, PDZD8, RRN3, HEATR5A, GRIA1, NHLRC2, PMP2, CUL4B, RAB27A, THRAP3,
DOCK1, SRP68, UCHL5, PLCL1, ZNF3, LYSMD3, PRRC1, AC036214.3, NLN, UACA, SLCO1A2, ZNF24, EPB41L2, APAF1, B4GALT5, PDE3A, EXOC5, TSPYL1, NOVA1, SEC63, AIRIM, ENPP6, DHFR, CLIC4, ZBTB39,
KIAA1549L, CDK2, GOLGA4, ADSS2, SNAPC3, FRK, JMY, TMEM181, ARID4A, NDRG3, NEBL, SLC44A1, RETREG1, CWC25, SPOPL, SIX4, FGF5, RAB11FIP4, MIA3, HNRNPDL, PHF12, FDX1, ABI2, ZEB2, RAB3IP,
NHLRC3, SPCS3, HOOK1, PARM1, PTPRB, NEDD4L, NDUFA5, CCNT2, FMR1, BZW1, DENND11, TPD52, SLC35H1, SCYL2, PFN2, JRKL, MAP4K4, ITGA4, TET2, RALGPS2, CYP1B1, ALDH7A1, BCAP29, FAM222B, MARF1,
SETX, TGDS, LPAR1, ABHD13, AC068547.1, TRIM33, BACH1, ARL4A, ZNF780A, MTHFD2, USP47, HSPD1, KHDRBS1, PCNP, REV3L, IRF2, STX3, BTBD8, ABCD4, LYRM7, RFFL, PDCD4, CKAP4, SERINC1, FEM1B,
PDK4, ARHGAP28, TRPM7, SLAIN1, CITED2, RNGTT, RBMS2, YTHDF2, PAN3, GNB1, ARID3B, SIK1, MYCBP2, ZNRF3, SYT7, EXT1, TMEM158, IQGAP2, SMC4, G3BP1, KIF20B, APPL1, FAR1, APIP, FYTTD1,
INPP5F, DPY19L1, GPD2, GOLM2, DPP8, NET1, IPO5, LDLR, RCC2, TMED7, ERBB4, RNF44, GNG12, CD55, MSRB3, STAG2, PRRX1, MYNN, POLR2M, AVL9, PKN2, EMC1, NUP155, MKLN1, GM2A,
SRRM1, AHCTF1, TOP2B, KIF3A, PAK2, TMED2, PPFIA1, LAPTM5, HNRNPH3, GSK3B, UBE2Z, TRPS1, ABHD17B, RBM47, PABPC3, CDC73, CSRNP3, VPS4B, PHACTR2, EDEM3, LPIN2, STT3A, RAB33B, SLC26A2, PAWR,
WDR37, GCC2, FNDC3A, CCNC, ITGB1, RGS4, CRNKL1, YAF2, GTF2H1, PUM2, MTX2, GPR180, CNTN1, PABIR2, SENP6, ACO1, SYTL2, CILK1, CDC14A, TXLNA, FNIP1, RP2, ELAVL1, ONECUT2, FAM76B,
RAB30, HELLS, SDK2, LAMTOR3, STAG1, ZKSCAN1, BRWD1, RNF145, FAM107B, TENT5A, RNF11, PTPRK, EPG5, TMOD2, BMI1, TNS3, HSD17B12, SAMD9, LCORL, ASB7, LYPD6, TEAD1, FNBP1L, IRGQ, EN2,
ZNF655, DPYSL2, ADCYAP1, TMX3, AC078815.1, GJA1, ZNF605, SPIRE1, STMN3, TENT4B, BMAL2, SOWAHC, SKI, LTN1, ST8SIA4, GLCE, SNX9, SMG1, STK38L, POU2F1
